# PIP4K2A

Organism: Homo sapiens
Source: Harmonizome dataset Pathway Commons Protein-Protein Interactions
Set type: interacting protein
Association: protein-protein associations from low-throughput or high-throughput protein-protein interaction data
Measurement: association by data aggregation

phosphatidylinositol-5-phosphate 4-kinase, type II, alpha. Phosphatidylinositol-5,4-bisphosphate, the precursor to second messengers of the phosphoinositide signal transduction pathways, is thought to be involved in the regulation of secretion, cell proliferation, differentiation, and motility. The protein encoded by this gene is one of a family of enzymes capable of catalyzing the phosphorylation of phosphatidylinositol-5-phosphate on the fourth hydroxyl of the myo-inositol ring to form phosphatidylinositol-5,4-bisphosphate. The amino acid sequence of this enzyme does not show homology to other kinases, but the recombinant protein does exhibit kinase activity. This gene is a member of the phosphatidylinositol-5-phosphate 4-kinase family. [provided by RefSeq, Jul 2008] (NCBI Entrez Gene Database, 5305)

Genes (595):
ABCF1, ABI1, ABI2, ABT1, ACIN1, ACLY, ACOT9, ACTB, ACTG1, ACTR2, ACTR3, ADD3, AIMP1, AIMP2, AKAP8, AKT1, ALYREF, AP2A1, AP3B1, AP3D1, AP3M1, AP3S1, APBB1IP, APEX1, API5,
ARK2N, ARPC1A, ARPC2, ARPC3, ARPC4, ARPC5, ARRB1, ASCC3, ASF1A, ASPH, ATAD3A, ATIC, ATL3, AUTS2, BAIAP2, BCAP31, BCAS2, BCLAF1, BCR, BRD2, BRK1, BTK, BYSL, C1orf35, CADM1,
CAPRIN1, CCAR1, CCDC124, CCDC59, CCNL1, CCNL2, CCT2, CCT3, CCT4, CCT5, CCT6A, CCT7, CDC42, CDC5L, CDK11A, CDK11B, CHCHD1, CIRBP, CKAP5, CLNS1A, CLPB, CNP, COIL, CPSF1, CPSF2,
CPSF6, CPSF7, CSDE1, CSNK2A1, CSNK2A2, CSNK2B, CTNND1, CWC22, CWC27, CWF19L1, CYFIP2, DARS1, DAZAP1, DBR1, DCAF1, DCAF7, DCC, DDB1, DDX1, DDX17, DDX18, DDX21, DDX39B, DDX3X, DDX42,
DDX46, DDX47, DDX5, DDX54, DDX55, DDX6, DEK, DHRS2, DHX15, DHX16, DHX38, DHX9, DIS3, DKC1, DNAH1, DNAJC9, DOCK1, DPY30, DRG1, DUS3L, DYNLL1, EEF1E1, EFCAB14, EFNB1, EFNB2,
EFNB3, EFTUD2, EHHADH, EIF2B2, EIF2B4, EIF2S1, EIF2S2, EIF2S3, EIF3A, EIF3B, EIF3C, EIF3D, EIF3E, EIF3F, EIF3J, EIF3L, EIF4A1, EIF4B, EIF4E, EIF4G1, EIF4H, EIF5B, ELAVL1, EMC1, EMG1,
EML4, ENDOD1, ENY2, EPB41L1, EPB41L2, EPB41L3, EPHB1, EPHB2, EPHB3, EPHB4, EPHB6, EPRS1, ERLEC1, ESF1, EWSR1, EXOSC4, EXOSC6, EZR, FARP1, FASTKD2, FBL, FBRS, FBRSL1, FEN1, FHOD1,
FLOT1, FN1, FUBP1, FUS, FXR1, FYN, G3BP1, G3BP2, GEMIN5, GID8, GLG1, GPATCH2, GPATCH8, GPC4, GPKOW, GRB2, GRB7, GRK5, GRWD1, GSTK1, GTF2B, GTF2E1, GTF2I, GTPBP1, GTPBP10,
GTPBP4, GUF1, H1-10, H1-2, H1-5, H3-3A, H4C6, HACD3, HADHA, HADHB, HAGHL, HARS1, HARS2, HDLBP, HEXIM1, HEXIM2, HIRIP3, HKDC1, HMGB1, HMGB2, HMGB3, HNF4A, HNRNPA0, HNRNPA1, HNRNPA2B1,
HNRNPA3, HNRNPAB, HNRNPD, HNRNPDL, HNRNPH1, HNRNPK, HNRNPL, HNRNPLL, HNRNPM, HNRNPR, HNRNPU, HS2ST1, HSDL2, HSPA12A, HSPA8, HSPA9, IARS1, IGF2BP1, IGF2BP2, IGF2BP3, IK, ILF2, ILF3, IMP3, IMPDH2,
ITSN1, KANK1, KARS1, KHDRBS1, KHSRP, KMT2A, KPNA2, LARP1, LARS1, LMAN1, LONP1, LRPPRC, LRRC47, LRRC59, LSM1, LSM14A, LSM2, LSM3, LSM6, LSM7, LUC7L, LUC7L2, LUC7L3, LYAR, MAP4,
MAP4K4, MARCKS, MARS1, MATR3, MCM3, MCM5, ME2, METTL1, MICU1, MLLT3, MOGS, MPHOSPH10, MRM1, MRPS12, MTDH, MTREX, MYBBP1A, MYO10, NAA38, NAF1, NARS1, NARS2, NCK1, NCKAP1, NCKIPSD,
NELFA, NELFB, NELFCD, NGLY1, NKAP, NKAPD1, NME1, NME2, NMT1, NOC4L, NOLC1, NONO, NOP56, NOP9, NRP1, NSUN2, NTN1, NUCLEOLIN, NUDT21, NUMA1, NXF1, P4HB, PABPN1, PBXIP1, PCBP1,
PCBP2, PCGF3, PCGF5, PDPK1, PECR, PEG10, PEG3, PES1, PGD, PGRMC1, PHB1, PHB2, PIP4K2B, PIP4K2C, PLA2G12A, PLCG1, PLK1, PLOD1, PLRG1, PNN, POLR1C, POLR2B, POLR2C, POLR2E, POLR3A,
POLR3C, POLR3D, POLRMT, POP1, POP4, POP5, PPP1CA, PPP1R10, PRKCI, PRKCSH, PRKD1, PRKDC, PRMT1, PRMT5, PRP4K, PRPF19, PRPF31, PRPF6, PRPF8, PRRC2C, PSPC1, PTBP1, PTK2, PUF60, PUS1,
PUS7, QARS, RABGAP1, RAC1, RANBP9, RAP1A, RAP1B, RARS1, RBFA, RBM10, RBM12, RBM14, RBM3, RBM39, RBM42, RBMX, RCC1, RER1, RFC1, RHOC, RING1, RNF111, RNF2, RNMT, RNPS1,
RPL17, RPL22, RPL23, RPL23A, RPL24, RPL26, RPL27A, RPL3, RPL31, RPL35, RPL38, RPL5, RPL8, RPN1, RPP30, RPP38, RPS10, RPS11, RPS12, RPS13, RPS14, RPS15, RPS15A, RPS17, RPS18,
RPS2, RPS23, RPS24, RPS25, RPS26, RPS28, RPS29, RPS3, RPS3A, RPS4X, RPS4Y1, RPS6, RPS7, RPS8, RPS9, RRP12, RRP1B, RSL1D1, RTCA, RTCB, RTRAF, RUVBL1, RXRB, RYBP, SAP18,
SAP30BP, SART1, SCAF4, SCML1, SCOC, SDAD1, SDC2, SDC4, SEC62, SEL1L, SERBP1, SETD1A, SF3A1, SF3A3, SF3B1, SF3B2, SF3B3, SF3B5, SFPQ, SGPL1, SLIRP, SMARCC1, SMU1, SMURF2, SND1,
SNRNP200, SNRNP70, SNRPA, SNRPA1, SNRPB, SNRPB2, SNRPC, SNRPD1, SNRPD2, SNRPD3, SNRPE, SPAG5, SPATS2L, SPCS2, SPCS3, SQSTM1, SRC, SREK1, SRP14, SRP9, SRPRA, SRRM1, SRRM2, SRRT, SRSF1,
SRSF11, SRSF2, SRSF3, SRSF4, SRSF5, SRSF6, SRSF7, SRSF9, SSB, SSBP1, STRAP, SUB1, SUPV3L1, SURF4, SYNCRIP, TAF15, TAF2, TARDBP, TARS2, TCOF1, TCP1, TEC, TFAM, TFB2M, TFPI,
THRAP3, THUMPD1, TIA1, TIAL1, TIMM13, TIMM8A, TIMM8B, TIRAP, TJP1, TJP2, TMEM214, TMEM38B, TOP1, TOX4, TRIM25, TRIM28, TRIO, TRMT112, TRMT2A, TRMT6, TRMT61A, TSLIG3A, TSLIG3B, TSN, TSR1,
TUBA1C, TUBB, U2AF1, U2AF2, U2SURP, UBAP2L, UBC, UGGT1, UHRF1, USP10, USP39, USP7, VANGL1, VAPA, VARS2, VAV1, VAV2, VAV3, VTI1A, WAS, WASF1, WASF2, WASF3, WASL, WDR26,
WDR5, WDR77, WIPF1, WIPF2, XRCC5, XRCC6, XRN2, YAF2, YWHAB, YWHAE, YWHAG, YWHAH, YWHAQ, ZC3H15, ZC3H18, ZC3H4, ZC3HAV1, ZNF687, ZNF787, ZRANB2

Link: http://www.ncbi.nlm.nih.gov/gene/5305
